cellular response to retinoic acid (GO:0071300)
Danio rerio, FishEnrichr library GO Biological Process GeneRIF

Set type: genes linked to the term through PubMed papers that mention both

Genes (11):
- irf10 (interferon regulatory factor 10)
- ifnphi1 (interferon phi 1)
- tbk1 (TANK-binding kinase 1)
- opn1lw2 (opsin 1 (cone pigments), long-wave-sensitive, 2)
- notch1a (notch receptor 1a)
- myd88 (MYD88 innate immune signal transduction adaptor)
- stat6 (signal transducer and activator of transcription 6, interleukin-4 induced)
- opn1lw1 (opsin 1 (cone pigments), long-wave-sensitive, 1)
- mecom (MDS1 and EVI1 complex locus)
- rigi (RNA sensor RIG-I)
- irf3 (interferon regulatory factor 3)
